bent DNA binding
Macaca mulatta, Gene Ontology annotations

Binding to DNA in a bent conformation.

Identifier: GO:0003681
Parent terms: is a DNA binding
Aspect: molecular function
Evidence codes: IBA biological aspect of ancestor

Genes annotated directly (1):
- SNAPC3 (small nuclear RNA activating complex polypeptide 3): enables, IBA
